Organism: Homo sapiens
Source: KEA3, GTEx.coexp library
Content: genes co-expressed with the kinase across GTEx samples

Co-expressed genes (300):
ABLIM2, ABRA, ACTA1, ACTN2, ACVR2B-AS1, ADSL, ADSS1, AFG3L2, AGL, AIMP2, ALPK3, AMPD1, ANKRD23, ANKRD39, ANO5, APOBEC2, ARIH2, ART1, ART3, ASB10, ASB11, ASB12, ASB16, ASB2, ASB5,
ASB8, ATP2A1, ATP2A1-AS1, BCL2L13, BEST3, BIN1, BRF2, BTBD1, C10orf71, C19orf47, C22orf39, CACNA1S, CACNA2D1, CACNB1, CACNG1, CACNG6, CAND2, CAP2, CAPN3, CASQ1, CAV3, CAVIN4, CCDC43, CDC37L1, CDNF,
CFAP61, CHCHD3, CHMP1B, CHRNA10, CHRNB1, CHRND, CKM, CLIC5, CLIP1, CLTCL1, CMYA5, CNBP, CNOT4, COPS3, COPS5, COQ8A, COX10, CUL4A, CUL5, CUTC, CYB5R1, DCAF6, DNASE1L1, DUSP13B, DUSP26,
DUSP29, E2F6, ECPAS, EGLN1, EIF2B3, EMC6, ENDOG, ENO3, EPM2A, EYA4, FASTKD5, FEM1A, FHL3, FKBP3, FTCDNL1, FXR1, FXR2, GMPR, GNPAT, GRSF1, GYS1, HECTD1, HEXIM2, HIF1AN, HJV,
HSF2, IDI2, ILRUN, IP6K3, ITIH6, JPH1, JSRP1, KBTBD12, KCMF1, KCNA7, KCNJ11, KEAP1, KLHL30, KLHL34, KLHL38, KLHL40, KLHL41, KPNA1, KPNA3, KPNA4, LBX1, LINC01563, LINC01996, LINGO4, LMOD3,
LRRC2, LRRC20, LRRC30, LRRC47, MACROD1, MAFA, MAPK12, MEMO1, MNAT1, MRLN, MRPL14, MRPS18A, MRPS9, MTLN, MYBPC1, MYBPC2, MYF5, MYF6, MYL1, MYL11, MYLK2, MYO18A, MYO18B, MYOM1, MYOM3,
MYOT, MYOZ1, MYPN, NAA30, NAA50, NEB, NEDD4, NEU3, NFE2L1, NIPSNAP2, NRAP, NT5C1A, OBSCN, OPTN, OSBPL11, P2RX6, PACSIN3, PAX7, PCBD2, PCNT, PDCD2L, PDE4DIP, PDHX, PDLIM3, PFKM,
PGM1, PGPEP1L, PHKA1, PHKB, PHKG1, PHTF2, PITX2, PITX3, PKIA, PLAA, PLCD4, PLPP7, POLR3GL, POPDC1, POPDC1-AS1, POPDC3, PPP1R27, PPP1R3A, PPP3CC, PRECSIT, PRKAA2, PRKAG3, PRKAR2A, PRKCQ, PRKN,
PROB1, PSMC1, PSMD11, PSMD3, PSMD7, PTGES3L, PYGM, PYGO1, RAB12, RAD23A, RAI1-AS1, RAPSN, RASA4, RASA4B, RBM24, RETREG1, RGS9BP, RNF123, RNFT1-DT, RPL3L, RPP14, RPP25L, RPUSD4, RRAGD, RTN2,
RWDD2B, RYR1, SAMM50, SAR1B, SCHIP1, SCN4A, SGCA, SH3BGR, SIX1, SIX4, SLC29A2, SLC8A3, SLN, SMTNL1, SMTNL2, SMYD1, SNORA31B, SNORD116-12, SPTB, SRL, SRPK3, STAC3, STK25, STRIT1, STYXL2,
SYNC, SYPL2, TACC2, TADA2B, TAF12-DT, TBX15, TEAD4, TMEM11, TMEM143, TMEM201, TMEM233, TMEM38A, TMEM38B, TMOD4, TNNC2, TNNI1, TNNI2, TNNT1, TNNT3, TPM3, TRDN, TRIM52-AS1, TRIM54, TRIM63, TRIM72,
TRPT1, TXLNB, UBAC1, UBE2D3-AS1, UBE2D4, UBE2G1, UBE3A, UBFD1, UBR3, UCP3, UNC45B, USF3, USO1, USP13, USP38, UTP11, VGLL2, WWP1, XIRP2, YBX3, YIPF7, ZC3HC1, ZNF106, ZNF41, ZYG11B

Kinase: TTN (titin)
